Organism: Canis lupus familiaris
Source: Gene Ontology annotations
Aspect: molecular function
Evidence codes: IDA direct assay

Genes annotated directly (1):
- SCT (secretin): enables, IDA PMID:13879310; IDA PMID:3626755

GO term: digestive hormone activity
The action characteristic of a hormone that takes part in the digestion process.
Identifier: GO:0046659
Parent terms: is a hormone activity
